Organism: Candida albicans SC5314
Source: Gene Ontology annotations
Aspect: molecular function
Evidence codes: IBA biological aspect of ancestor; ISA sequence alignment

Genes annotated directly (1):
- CAALFM_CR05440WA: enables, ISA PMID:17425674; IBA

GO term: 3-hydroxyanthranilate 3,4-dioxygenase activity
Catalysis of the reaction: 3-hydroxyanthranilate + O2 = cis,cis-2-amino-3-(3-oxoprop-1-enyl)but-2-enedioate + H+.
Identifier: GO:0000334
Parent terms: is a oxidoreductase activity, acting on single donors with incorporation of molecular oxygen, incorporation of two atoms of oxygen
